Compound: METHYLDOPA (RACEMIC)
Species: Homo sapiens
Database: Probes & Drugs

Targets (11):
- ALDH1A1 (aldehyde dehydrogenase 1 family member A1): biochemical pActivity 5.65
- FBXO3 (F-box protein 3): biochemical pActivity 4.95
- TDP1 (tyrosyl-DNA phosphodiesterase 1): biochemical pActivity 6.2
- PMP22 (peripheral myelin protein 22): biochemical pActivity 4.02
- MAPT (microtubule associated protein tau): biochemical pActivity 5.5
- RECQL (RecQ like helicase): biochemical pActivity 5.5
- APEX1 (apurinic/apyrimidinic endodeoxyribonuclease 1): biochemical pActivity 6.25
- POLB (DNA polymerase beta): biochemical pActivity 5.25
- KDM4E (lysine demethylase 4E): biochemical pActivity 5.45
- HPGD (15-hydroxyprostaglandin dehydrogenase): biochemical pActivity 5.0
- BLM (BLM RecQ like helicase): biochemical pActivity 4.6
